Organism: Homo sapiens
Source: DrugCentral

Targets (24):
- ADRA1A (adrenoceptor alpha 1A): pKi 7.44; gpcr
- ADRA2A (adrenoceptor alpha 2A): pKi 6.79; gpcr
- ADRA2B (adrenoceptor alpha 2B): pKi 6.79; gpcr
- ADRA2C (adrenoceptor alpha 2C): pKi 7.79; gpcr
- CCKBR (cholecystokinin B receptor): pKi 5.03; gpcr
- CHRM1 (cholinergic receptor muscarinic 1): pKi 5.31; gpcr
- CHRM2 (cholinergic receptor muscarinic 2): pKi 5.48; gpcr
- CHRM4 (cholinergic receptor muscarinic 4): pKi 5.08; gpcr
- DRD1 (dopamine receptor D1): pKi 6.67; gpcr
- DRD2 (dopamine receptor D2): antagonist; mechanism of action; pKi 8.969; gpcr
- DRD3 (dopamine receptor D3): pKi 8.15; gpcr
- DRD4 (dopamine receptor D4): pKi 7.6; gpcr
- DRD5 (dopamine receptor D5): pKi 6.496; gpcr
- HRH1 (histamine receptor H1): pKi 7.91; gpcr
- HTR1A (5-hydroxytryptamine receptor 1A): pKi 7.181; gpcr
- HTR1B (5-hydroxytryptamine receptor 1B): pKi 7.05; gpcr
- HTR1D (5-hydroxytryptamine receptor 1D): pKi 7.824; gpcr
- HTR2A (5-hydroxytryptamine receptor 2A): antagonist; mechanism of action; pKi 9.859; gpcr
- HTR2C (5-hydroxytryptamine receptor 2C): pKi 7.227; gpcr
- HTR6 (5-hydroxytryptamine receptor 6): pKi 7.37; gpcr
- HTR7 (5-hydroxytryptamine receptor 7): pKi 7.66; gpcr
- SIGMAR1 (sigma receptor chaperone 1): pIC50 7.19; membrane receptor
- SLC6A2 (solute carrier family 6 member 2): pKi 5.83; transporter
- SLC6A3 (solute carrier family 6 member 3): pKi 5.53; transporter

Compound: iloperidone
